Organism: Homo sapiens
Source: Harmonizome dataset GO Biological Process Annotations 2023
Set type: biological process
Association: gene-biological process associations from curated gene annotations
Measurement: association by literature curation

Genes (9):
- DPYD (dihydropyrimidine dehydrogenase)
- DPYSL3 (dihydropyrimidinase like 3)
- UPB1 (beta-ureidopropionase 1)
- DPYS (dihydropyrimidinase)
- DPYSL4 (dihydropyrimidinase like 4)
- CRMP1 (collapsin response mediator protein 1)
- DPYSL2 (dihydropyrimidinase like 2)
- DPYSL5 (dihydropyrimidinase like 5)
- TET2 (tet methylcytosine dioxygenase 2)

Gene set: pyrimidine-containing compound catabolic process
The chemical reactions and pathways resulting in the breakdown of a pyrimidine-containing compound, i.e. any compound that contains pyrimidine or a formal derivative thereof. (Gene Ontology, GO_0072529)
Link: http://amigo.geneontology.org/amigo/term/GO_0072529
